Gene set: PC-3
Species: Homo sapiens
Database: Enrichr library DepMap CRISPR GeneDependency CellLines 2023
Set type: genes whose CRISPR knockout reduces the fitness of a cancer cell line
Resource: https://depmap.org/

Genes (329):
ME1, CENPF, RHOA, LIG1, PRRC2C, ENDOG, EEFSEC, TUBG2, FOSL1, PYURF, SEC23IP, NMS, PDCD5, AFF3, HSPA6, NOL3, MCEE, FOXA1, ETAA1, DEFB129, GID4, TCIM, PRPF39, TMEM167A, P2RX2,
SLC2A1, SUZ12, ZFC3H1, SMYD5, SEPSECS, TWF1, TRIM72, ARHGAP11A, MUS81, TOP3B, NACA2, CERS2, UGP2, TEAD3, PRRC2A, ARMC5, BARD1, ILK, SCYL1, COA5, NACC1, UBA5, LIN9, DKK1, PCNX3,
RAP2A, SINHCAF, MRPL17, PNKP, NDUFA6, PTK2, TSC22D2, TECR, WAC, SYDE2, H2AC8, RICTOR, WNT1, ASCL5, PRDM10, PDCD6IP, KMT2A, CLDN6, NAMPT, RANBP1, KLRG2, RGP1, KCNJ9, DNLZ, ASCC3,
VOPP1, APC, OLFML3, SUCLA2, LAMTOR4, SCAF11, SLC25A22, TUBE1, THRSP, ITGAV, HUS1, NDUFA7, P3H1, SDHB, HOXD10, FOXK1, LIN7C, C1QTNF4, UNC50, SMS, MAPK15, ARFGEF1, UQCRQ, NCOA4, RAC3,
PARS2, GOLGA6B, LRP1B, CITED4, SFR1, ATP5MK, H4C3, NISCH, SLC38A2, JMJD6, SLC44A3, DPM3, STAMBP, ZNF687, GGCX, KIF2C, BCL9, MRPS28, CEP290, SLX4, GCSH, UXS1, ZZZ3, CDC42EP2, HNRNPA0,
TNS2, MT2A, DIPK1A, LST1, LENG8, BCAN, CYP26A1, ADSS2, TMX2, TNS3, ANKRD34A, RPUSD4, MACROH2A1, ERAL1, CKS2, NANOS1, ICE2, B4GALT3, FOXO3B, ATP23, FFAR4, TMEM127, XRCC1, RAB18, EPOP,
ADRM1, CPAMD8, EIF3K, SDHAF1, PDCL, FAM50A, MYBPHL, CIT, FIBP, COPS9, ALKBH3, VCL, ZNF217, PPM1J, RELA, EML6, SEPHS2, PIK3CA, CLDN19, PARL, PDZD4, UCHL5, C1D, H2AC25, NUDT16L1,
PTGER3, TADA2A, RNF168, TRAF7, ACSL3, ZC3H13, WDR83OS, SAMHD1, TULP1, MRPS35, UBA6, EXOC2, CELF1, FANCF, FOXA2, CXXC1, CLK2, MIX23, BIRC6, ZNF181, NOTO, FANCM, ACTA1, LRRC1, NFRKB,
FAF2, ADAM30, C8orf33, CORO6, ZFP36L2, MED19, MT1X, UMPS, ANXA8L1, SMARCA4, NAA30, TRIM9, LRRC37A3, PLIN5, PTMS, RFWD3, TMOD4, WDR26, LTB4R, VMA21, HOXA9, CROCC, RARS2, AGAP2, CD320,
PLEKHM1, SEC62, GOLGA8M, MRPS30, KIF26B, SIGMAR1, BAP1, PLAC9, CNOT9, MRPL9, CSH2, MRPL14, SNAP29, RBM10, NT5C, PALB2, FAM229A, LCE3A, PDSS1, OR4K1, TLE3, NGLY1, PSPC1, TTC22, DNAJA1,
DUSP8, JUN, GLMN, H1-2, TSEN34, KATNB1, PRADC1, RHOF, GLRX3, AP1G2, RFK, SELENOW, OR2C3, NFKBIE, IER3IP1, CHKA, H2BC26, CPOX, SOX9, MRE11, UBE2J2, OR2V1, ABHD15, TEDC2, PDZK1,
OR6C6, HAPLN2, UBIAD1, NDUFA5, MGAT1, PDGFRA, TUFM, SMIM7, TFAP2D, MZT2A, WWTR1, ABHD11, DPM2, CRYGD, HECTD1, UBE4B, LUC7L2, CHTOP, CEBPD, CDKL2, AGAP9, FGFBP3, ELMO2, HJV, BMAL2,
IDH3A, ABHD13, RUNX2, PSTK, DENND4B, INO80E, PPL, SIX1, DHODH, VCPIP1, VTI1B, MED10, TBX3, TOX4, EXTL2, USE1, DHRS13, BEST2, SLC25A28, CNOT11, MANF, CLCC1, SLC38A6, MAST1, EPS8L3,
APH1A, ZNF658, ZNF695, KIAA1143
